Organism: Homo sapiens
Source: miEAA, GO Annotations indirect mature

microRNAs (61):
hsa-miR-4722-5p, hsa-miR-615-3p, hsa-miR-6893-5p, hsa-miR-4252, hsa-miR-3926, hsa-miR-484, hsa-miR-3940-3p, hsa-miR-6781-3p, hsa-miR-512-5p, hsa-miR-4695-5p, hsa-miR-302a-3p, hsa-miR-635, hsa-miR-4727-3p, hsa-miR-6720-5p, hsa-miR-5699-3p, hsa-miR-940, hsa-miR-2682-3p, hsa-miR-7703, hsa-miR-183-5p, hsa-miR-3681-5p, hsa-miR-877-3p, hsa-miR-23b-5p, hsa-miR-5089-5p, hsa-miR-6808-5p, hsa-miR-122b-5p,
hsa-miR-508-5p, hsa-miR-6774-5p, hsa-miR-6890-3p, hsa-miR-320b, hsa-miR-3190-5p, hsa-miR-3167, hsa-miR-23a-5p, hsa-miR-5001-3p, hsa-miR-130a-3p, hsa-miR-4460, hsa-miR-1270, hsa-miR-6849-3p, hsa-miR-320a-3p, hsa-miR-620, hsa-miR-324-5p, hsa-miR-3149, hsa-miR-6849-5p, hsa-miR-548s, hsa-miR-3940-5p, hsa-miR-6839-3p, hsa-miR-219a-2-3p, hsa-miR-4683, hsa-miR-6512-3p, hsa-miR-4772-3p, hsa-miR-4793-3p,
hsa-miR-766-3p, hsa-miR-6748-3p, hsa-miR-1304-3p, hsa-miR-1827, hsa-miR-4421, hsa-miR-510-5p, hsa-miR-876-5p, hsa-miR-3664-3p, hsa-miR-4649-3p, hsa-miR-4507, hsa-miR-206

microRNA set: detection of abiotic stimulus (GO:0009582)
